Relations of Homo sapiens ZNF207 in curated interaction databases, through Pathway Commons

ZNF207 interacts with ABCE1 (BioGRID) [PMID 25659154]; ANXA5 (IntAct/BioGRID) [PMID 27173435]; ATXN1 (BioGRID) [PMID 25959826]; BIRC3 (BioGRID) [PMID 30948266]; BMAL1 (BioGRID) [PMID 29871923]; BRCA1 (IntAct/BioGRID) [PMID 29656893]; BRD7 (BioGRID) [PMID 30940648]; BTF3 (BioGRID) [PMID 33644029]; BUB3 (IntAct/BioGRID) [PMID 21988832, 22365833, 22939629, 26186194, 26344197, 26438829 and 4 more]; CCL1 (IntAct) [PMID 33179750]; CFTR (IntAct) [PMID 29924966, 36012204]; CS (IntAct/BioGRID) [PMID 27173435]; CUL4B (BioGRID) [PMID 28225217]; DDRGK1 (BioGRID) [PMID 32807901]; DPY30 (BioGRID) [PMID 26472760]; EIF5B (IntAct/BioGRID) [PMID 27173435]; ERBB3 (BioGRID) [PMID 12840049]; ESR1 (IntAct/BioGRID) [PMID 31527615]; EWSR1 (BioGRID) [PMID 24999758]; EZH2 (BioGRID) [PMID 27634302]; FBXL18 (BioGRID) [PMID 35831314]; FZR1 (BioGRID) [PMID 33306668]; GPI (IntAct/BioGRID) [PMID 27173435]; HECW2 (BioGRID) [PMID 24163370]; HNF4A (BIND) [PMID 14988562].
ZNF207 interacts with HNRNPD (BioGRID) [PMID 26318153]; HNRNPM (IntAct/BioGRID) [PMID 22365833]; HNRNPUL1 (IntAct/BioGRID) [PMID 22365833]; HSPA8 (BioGRID) [PMID 32687490]; HSPH1 (BioGRID) [PMID 26472760]; IDH2 (IntAct/BioGRID) [PMID 27173435]; JUN (IntAct) [PMID 25609649]; KPNB1 (BioGRID) [PMID 26438829]; MAGOH (IntAct/BioGRID) [PMID 26496610]; MAP1LC3B (IntAct) [PMID 20562859]; MAP2K2 (BioGRID) [PMID 21988832]; MDC1 (IntAct/BioGRID) [PMID 29656893]; MOV10 (BioGRID) [PMID 22658674]; MYC (BioGRID) [PMID 35013218, 36424410]; MYCN (BioGRID) [PMID 35013218]; NTRK1 (BioGRID) [PMID 25921289]; NUP35 (BioGRID) [PMID 32344865]; NUPR1 (BioGRID) [PMID 32780723]; NXF1 (BioGRID) [PMID 22658674]; ODF2 (IntAct) [PMID 35709258]; OGT (BioGRID) [PMID 32994395]; PA2G4 (IntAct/BioGRID) [PMID 27173435]; PAK4 (IntAct) [PMID 29100370]; PDIA3 (IntAct/BioGRID) [PMID 27173435]; PML (BioGRID) [PMID 34795231].
ZNF207 interacts with POLR1B (IntAct/BioGRID) [PMID 21988832]; PRKN (BioGRID) [PMID 35256949, 35987950]; PRNP (BioGRID) [PMID 36543142]; PUF60 (BioGRID) [PMID 26472760]; RAD18 (BioGRID) [PMID 31076518]; RAF1 (BioGRID) [PMID 36244648]; RECQL4 (BioGRID) [PMID 29229926]; RIGI (BioGRID) [PMID 32513696]; RNPS1 (IntAct/BioGRID) [PMID 26496610]; RYBP (IntAct/BioGRID) [PMID 34316702]; S100A9 (BioGRID) [PMID 26472760]; SETD1A (BioGRID) [PMID 26472760]; SF1 (IntAct) [PMID 26420826]; SF3A2 (IntAct/BioGRID) [PMID 17332742]; SH3GLB1 (IntAct) [PMID 20562859]; SHMT2 (BioGRID) [PMID 22658674]; SND1 (IntAct/BioGRID) [PMID 27173435]; SNRNP40 (BioGRID) [PMID 37689310]; SNRPA (BioGRID) [PMID 35271311]; SNRPB2 (IntAct/BioGRID) [PMID 27173435]; SNRPC (BioGRID) [PMID 35271311]; SNRPF (BioGRID) [PMID 35271311]; SRSF11 (BioGRID) [PMID 26472760]; STAU1 (BioGRID) [PMID 30948266]; SUZ12 (BioGRID) [PMID 27634302].
ZNF207 interacts with TAF1 (BIND) [PMID 12808131]; TET2 (BioGRID) [PMID 30404004]; TLE3 (BioGRID) [PMID 37689310]; TP53BP1 (IntAct/BioGRID) [PMID 29656893]; TRAP1 (IntAct/BioGRID) [PMID 27173435]; TRIM31 (BioGRID) [PMID 34650049]; TRIM67 (BioGRID) [PMID 36215168]; TXNDC5 (BioGRID) [PMID 22939629]; UBE2N (IntAct/BioGRID) [PMID 27173435]; UBE2O (BioGRID) [PMID 36273042]; UBR5 (BioGRID) [PMID 26438829]; USP7 (IntAct/BioGRID) [PMID 19615732]; WBP4 (IntAct/BioGRID) [PMID 16055720]; WDR77 (IntAct/BioGRID) [PMID 22365833]; ZC3H14 (BioGRID) [PMID 22939629]; ZC3H18 (BioGRID) [PMID 29298432]; ZDHHC5 (IntAct) [PMID 31402609]; ZRANB1 (BioGRID) [PMID 35944360].
ZNF207 is in a complex with ACIN1 (CORUM) [PMID 12226669]; ALYREF (CORUM) [PMID 12226669]; AQR (CORUM) [PMID 12226669]; BCAS2 (CORUM) [PMID 12226669]; BUD13 (CORUM) [PMID 12226669]; BUD31 (CORUM) [PMID 12226669]; CACTIN (CORUM) [PMID 12226669]; CD2BP2 (CORUM) [PMID 12226669]; CDC40 (CORUM) [PMID 12226669]; CDC5L (CORUM) [PMID 12226669]; CDK12 (CORUM) [PMID 12226669]; CFAP20 (CORUM) [PMID 12226669]; CIRBP (CORUM) [PMID 12226669]; CPSF6 (CORUM) [PMID 12226669]; CRNKL1 (CORUM) [PMID 12226669]; CTNNBL1 (CORUM) [PMID 12226669]; CWC15 (CORUM) [PMID 12226669]; CWC22 (CORUM) [PMID 12226669]; DDX17 (CORUM) [PMID 12226669]; DDX23 (CORUM) [PMID 12226669]; DDX39B (CORUM) [PMID 12226669]; DDX3X (CORUM) [PMID 12226669]; DDX41 (CORUM) [PMID 12226669]; DDX46 (CORUM) [PMID 12226669]; DDX5 (CORUM) [PMID 12226669].
ZNF207 is in a complex with DHX15 (CORUM) [PMID 12226669]; DHX16 (CORUM) [PMID 12226669]; DHX38 (CORUM) [PMID 12226669]; DHX8 (CORUM) [PMID 12226669]; DHX9 (CORUM) [PMID 12226669]; DNAJC8 (CORUM) [PMID 12226669]; EFTUD2 (CORUM) [PMID 12226669]; EIF4A3 (CORUM) [PMID 12226669]; ESS2 (CORUM) [PMID 12226669]; HTATSF1 (CORUM) [PMID 12226669]; IGF2BP3 (CORUM) [PMID 12226669]; IK (CORUM) [PMID 12226669]; ISY1 (CORUM) [PMID 12226669]; LSM2 (CORUM) [PMID 12226669]; LSM3 (CORUM) [PMID 12226669]; LSM4 (CORUM) [PMID 12226669]; LSM6 (CORUM) [PMID 12226669]; LSM7 (CORUM) [PMID 12226669]; LUC7L3 (CORUM) [PMID 12226669]; MAGOH (CORUM) [PMID 12226669]; MFAP1 (CORUM) [PMID 12226669]; MOV10 (CORUM) [PMID 12226669]; MTREX (CORUM) [PMID 12226669]; NCBP1 (CORUM) [PMID 12226669]; NCBP2 (CORUM) [PMID 12226669].
ZNF207 is in a complex with NUDT21 (CORUM) [PMID 12226669]; PABPC1 (CORUM) [PMID 12226669]; PAXBP1 (CORUM) [PMID 12226669]; PLRG1 (CORUM) [PMID 12226669]; PPIE (CORUM) [PMID 12226669]; PPIH (CORUM) [PMID 12226669]; PPIL1 (CORUM) [PMID 12226669]; PPIL2 (CORUM) [PMID 12226669]; PPIL3 (CORUM) [PMID 12226669]; PPM1G (CORUM) [PMID 12226669]; PPWD1 (CORUM) [PMID 12226669]; PRP4K (CORUM) [PMID 12226669]; PRPF18 (CORUM) [PMID 12226669]; PRPF19 (CORUM) [PMID 12226669]; PRPF3 (CORUM) [PMID 12226669]; PRPF31 (CORUM) [PMID 12226669]; PRPF4 (CORUM) [PMID 12226669]; PRPF40A (CORUM) [PMID 12226669]; PRPF6 (CORUM) [PMID 12226669]; PRPF8 (CORUM) [PMID 12226669]; PUF60 (CORUM) [PMID 12226669]; RBM15 (CORUM) [PMID 12226669]; RBM17 (CORUM) [PMID 12226669]; RBM22 (CORUM) [PMID 12226669]; RBM25 (CORUM) [PMID 12226669].
ZNF207 is in a complex with RBM39 (CORUM) [PMID 12226669]; RBM8A (CORUM) [PMID 12226669]; RNPS1 (CORUM) [PMID 12226669]; SART1 (CORUM) [PMID 12226669]; SF1 (CORUM) [PMID 12226669]; SF3A1 (CORUM) [PMID 12226669]; SF3A2 (CORUM) [PMID 12226669]; SF3A3 (CORUM) [PMID 12226669]; SF3B1 (CORUM) [PMID 12226669]; SF3B2 (CORUM) [PMID 12226669]; SF3B3 (CORUM) [PMID 12226669]; SF3B4 (CORUM) [PMID 12226669]; SF3B6 (CORUM) [PMID 12226669]; SLU7 (CORUM) [PMID 12226669]; SMNDC1 (CORUM) [PMID 12226669]; SMU1 (CORUM) [PMID 12226669]; SNRNP200 (CORUM) [PMID 12226669]; SNRNP27 (CORUM) [PMID 12226669]; SNRNP40 (CORUM) [PMID 12226669]; SNRNP70 (CORUM) [PMID 12226669]; SNRPA (CORUM) [PMID 12226669]; SNRPA1 (CORUM) [PMID 12226669]; SNRPB (CORUM) [PMID 12226669]; SNRPB2 (CORUM) [PMID 12226669]; SNRPC (CORUM) [PMID 12226669].
ZNF207 is in a complex with SNRPD1 (CORUM) [PMID 12226669]; SNRPD2 (CORUM) [PMID 12226669]; SNRPD3 (CORUM) [PMID 12226669]; SNRPE (CORUM) [PMID 12226669]; SNRPF (CORUM) [PMID 12226669]; SNRPG (CORUM) [PMID 12226669]; SNU13 (CORUM) [PMID 12226669]; SNW1 (CORUM) [PMID 12226669]; SPEN (CORUM) [PMID 12226669]; SRRM1 (CORUM) [PMID 12226669]; SRRM2 (CORUM) [PMID 12226669]; SRRT (CORUM) [PMID 12226669]; SRSF1 (CORUM) [PMID 12226669]; SRSF11 (CORUM) [PMID 12226669]; SRSF2 (CORUM) [PMID 12226669]; SRSF3 (CORUM) [PMID 12226669]; SRSF4 (CORUM) [PMID 12226669]; SRSF5 (CORUM) [PMID 12226669]; SRSF6 (CORUM) [PMID 12226669]; SRSF7 (CORUM) [PMID 12226669]; SRSF9 (CORUM) [PMID 12226669]; SYF2 (CORUM) [PMID 12226669]; TCERG1 (CORUM) [PMID 12226669]; TFIP11 (CORUM) [PMID 12226669]; THOC1 (CORUM) [PMID 12226669].
ZNF207 is in a complex with THOC2 (CORUM) [PMID 12226669]; THOC3 (CORUM) [PMID 12226669]; THOC5 (CORUM) [PMID 12226669]; THOC6 (CORUM) [PMID 12226669]; THOC7 (CORUM) [PMID 12226669]; TRA2B (CORUM) [PMID 12226669]; TRIR (CORUM) [PMID 12226669]; TXNL4A (CORUM) [PMID 12226669]; U2AF1 (CORUM) [PMID 12226669]; U2AF2 (CORUM) [PMID 12226669]; U2SURP (CORUM) [PMID 12226669]; USP39 (CORUM) [PMID 12226669]; VIRMA (CORUM) [PMID 12226669]; WBP11 (CORUM) [PMID 12226669]; WTAP (CORUM) [PMID 12226669]; XAB2 (CORUM) [PMID 12226669].